Organism: Homo sapiens
Source: Gene Ontology annotations
Aspect: biological process
Evidence codes: IBA biological aspect of ancestor; IEA electronic annotation; IMP mutant phenotype; ISS sequence or structural similarity

Genes annotated directly (7):
- SRPK3 (SRSF protein kinase 3): involved in, ISS; IEA
- BMP4 (bone morphogenetic protein 4): involved in, IEA
- CSRP3 (cysteine and glycine rich protein 3): involved in, IBA
- POGLUT1 (protein O-glucosyltransferase 1): involved in, IMP PMID:27807076
- CSRP2 (cysteine and glycine rich protein 2): involved in, IBA
- CSRP1 (cysteine and glycine rich protein 1): involved in, IBA
- BMP2 (bone morphogenetic protein 2): involved in, IEA

Further genes annotated to more specific terms (217):
ABL1, ACTA1, ACTC1, ACTN2, ACVR1, ADAMTS9, ADPRHL1, AKAP13, ALPK2, ALPK3, ANKRD1, ASB2, BMP10, BMP5, BMP7, BMPR1A, CACNA1G, CACYBP, CALR, CARMN, CASQ1, CAV1, CAV2, CBY1, CCNB1,
CCNT2, CDK1, CFLAR, CHRNA1, CHRND, CNTNAP1, COL3A1, COL6A1, CXADR, DIPK2A, DLL1, DLL4, DMD, DSG2, DSP, EDNRA, EEF2, EFEMP2, EGR2, ENG, FER1L6, FES, FGFR2, FHL2, FHOD3,
FKBP1A, FOXH1, FOXL2, FOXP2, GATA4, GATA5, GATA6, GJA1, GJA5, GJB6, GREM1, HAND1, HCN4, HEY1, HEY2, HOPX, ID2, IGSF8, IRX3, ISL1, ITGA8, KDM6B, KLHL40, KLHL41, KRAS,
LEMD2, LMOD3, LRP2, LRRC10, MAML1, MBD1, MBD2, MBD3, MED1, MEF2C, MEGF10, MEIS1, MESP1, MIR143, MIR145, MIR195, MIR199A1, MIR19B1, MIR23A, MIR24-1, MSC, MSTN, MSX1, MSX2, MT-RNR1,
MYBPC3, MYF5, MYF6, MYH11, MYH14, MYH15, MYH6, MYH7, MYL11, MYL2, MYL3, MYL6, MYL6B, MYL7, MYLK, MYLK2, MYLK3, MYOCD, MYOD1, MYOG, MYOM1, MYOM2, MYORG, MYOZ1, MYOZ2,
MYOZ3, NDRG4, NDUFV2, NEB, NEBL, NEURL1, NF1, NKX2-5, NKX2-6, NOG, NOTCH1, NOTCH2, NPHS1, NPPA, NPPB, NPR2, NRAP, NRG1, OBSL1, OSR1, PAX7, PDGFRA, PDGFRB, PDLIM5, PGM5,
PKD2, PKP2, PLEC, POPDC1, POU4F1, PPP3CA, PPP3CB, PRICKLE1, PRMT1, PROX1, PTCH1, RBP4, RBPJ, RCAN1, RTL1, RYR1, RYR2, S1PR1, SCN5A, SELENON, SEMA3C, SGCD, SGCG, SGCZ, SHH,
SHOX2, SIK1, SIRT6, SIX1, SIX4, SKI, SKIL, SLC8A1, SMAD1, SMAD4, SMAD5, SMAD7, SMO, SORBS2, STRA6, SVIL, TBX18, TBX2, TBX20, TBX3, TBX5, TCAP, TCF21, TFAP2B, TGFB1,
TGFB2, TGFBR1, TGFBR3, TNNC1, TNNI3, TNNT2, TPM1, TTN, VEGFA, VPS54, VRK3, WNT3A, WT1, ZBTB18, ZFPM1, ZFPM2, ZIC3

GO term: muscle tissue development
The progression of muscle tissue over time, from its initial formation to its mature state. Muscle tissue is a contractile tissue made up of actin and myosin fibers.
Identifier: GO:0060537
Parent terms: is a tissue development; is a animal gross anatomical part developmental process
Child terms with annotated genes: striated muscle tissue development (205); smooth muscle tissue development (19)
